Organism: Gallus gallus
Source: Gene Ontology annotations
Aspect: biological process
Evidence codes: IEA electronic annotation

Genes annotated directly (1):
- MEF2C (myocyte enhancer factor 2C): involved in, IEA

Further genes annotated to more specific terms (3):
GPC1 RBM24 WNT4

GO term: positive regulation of skeletal muscle cell differentiation
Any process that activates or increases the frequency, rate or extent of skeletal muscle cell differentiation.
Identifier: GO:2001016
Parent terms: is a positive regulation of cell differentiation; is a regulation of skeletal muscle cell differentiation
Regulates: positively regulates skeletal muscle cell differentiation
Child terms with annotated genes: positive regulation of skeletal muscle satellite cell differentiation (1); positive regulation of skeletal muscle fiber differentiation (2)
